Disease: familial adult myoclonic epilepsy 7
Species: Rattus norvegicus
Database: Rat Genome Database disease ontology annotations
Description: A familial adult myoclonic epilepsy that has material basis in a heterozygous 5-bp repeat expansion in the RAPGEF2 gene on chromosome 4q32.1.
Identifier: DOID:0111694
Synonyms: BAFME7; BENIGN ADULT FAMILIAL MYOCLONIC EPILEPSY 7; FAME7; familial cortical myoclonic tremor and epilepsy 7; familial cortical myoclonic tremor with epilepsy 7; FCMTE7
Parent terms: is a autosomal dominant disease; is a familial adult myoclonic epilepsy
Evidence codes: ISO sequence orthology

Genes annotated directly (1):
- Rapgef2 (Rap guanine nucleotide exchange factor 2): ISO from OMIM; ISO from ClinVar PMID:25741868
